Organism: Homo sapiens
Source: Harmonizome dataset NURSA Protein-Protein Interactions
Set type: interacting protein
Association: protein-protein associations by co-occurrence of proteins in complexes recovered using IP-MS
Measurement: protein complex by immuno-precipitation followed by mass spectrometry

Genes (1):
HECTD3

Set: CBLC
Cbl proto-oncogene C, E3 ubiquitin protein ligase. This gene encodes a member of the Cbl family of E3 ubiquitin ligases. Cbl proteins play important roles in cell signaling through the ubiquitination and subsequent downregulation of tyrosine kinases. Expression of this gene may be restricted to epithelial cells, and alternatively spliced transcript variants encoding multiple isoforms have been observed for this gene. [provided by RefSeq, Feb 2012] (NCBI Entrez Gene Database, 23624)
Link: http://www.ncbi.nlm.nih.gov/gene/23624
